Organism: Dictyostelium discoideum
Source: Gene Ontology annotations
Aspect: cellular component
Evidence codes: IBA biological aspect of ancestor; IDA direct assay; IEA electronic annotation

Genes annotated directly (12):
- wdr45l (WD repeat domain phosphoinositide-interacting protein 3): is active in, IDA PMID:34328055
- psmD1 (26S proteasome non-ATPase regulatory subunit 1): located in, IDA PMID:30269947
- atg8 (autophagy protein 8): located in, IDA PMID:14736886; IDA PMID:26697781
- rheb (Ras GTPase): located in, IDA PMID:28414774
- DDB_G0290491 (MAP1-LC3 domain-containing protein): located in, IDA PMID:26697781
- DDB_G0270098 (PB1 domain-containing protein): located in, IEA | part of, IDA PMID:28414774
- atg9 (autophagy protein 9): colocalizes with, IDA PMID:26697781
- DDB_G0292160 (hypothetical protein): located in, IDA PMID:28414774
- psmD2 (26S proteasome non-ATPase regulatory subunit 2): located in, IDA PMID:30269947
- vmp1 (TMEM49 family protein): colocalizes with, IDA PMID:20009561
- raptor (HEAT repeat-containing protein): located in, IDA PMID:28414774
- lst8 (WD40 repeat-containing protein): located in, IDA PMID:28414774

Genes annotated directly: is active in, IBA (9):
atg5 DDB_G0281043 DDB_G0271538 DDB_G0269162 DDB_G0278627 rab24 DDB_G0284133 atg1 DDB_G0268820

Further genes annotated to more specific terms (6):
amtA, atg12, DDB_G0293712, rab7A, tipD, ykt6

GO term: autophagosome
A double-membrane-bounded compartment that engulfs endogenous cellular material as well as invading microorganisms to target them to the lytic vacuole/lysosome for degradation as part of macroautophagy.
Identifier: GO:0005776
Synonyms: autophagic vacuole
Parent terms: is a vacuole
Child terms with annotated genes: autophagosome membrane (8)
